microRNA set: mir-207
Organism: Rattus norvegicus
Source: miEAA, miRBase Family precursor

microRNAs (1):
- rno-mir-207
